Organism: Homo sapiens
Source: Enrichr library GWAS Catalog 2025
Set type: genes mapped to variants associated with a trait
Resource: https://www.ebi.ac.uk/gwas

Genes (19):
CDC5L DCHS2 DHX35 EFNA5 GPR12 HAO1 HS3ST4 MED13L MMUT PRDM16 SEMA3A SEMA3E SFRP2 SOX9 SUPT3H TBX3 USP12 VPS13B ZFHX3

Gene list: NOSE MORPHOLOGY
